cobalamin metabolic process
Drosophila melanogaster, Gene Ontology annotations

The chemical reactions and pathways involving cobalamin (vitamin B12), a water-soluble vitamin characterized by possession of a corrin nucleus containing a cobalt atom.

Identifier: GO:0009235
Synonyms: cobalamin metabolism; vitamin B12 metabolic process; vitamin B12 metabolism
Parent terms: is a tetrapyrrole metabolic process
Aspect: biological process
Evidence codes: IBA biological aspect of ancestor; IEA electronic annotation; ISS sequence or structural similarity

Genes annotated directly (2):
- CG42556 (uncharacterized protein): involved in, IEA; IBA
- CG12118 (uncharacterized protein): involved in, IEA; ISS; IBA
